GO term: cellular response to hydrogen peroxide
Species: Mus musculus
Database: Gene Ontology annotations
Description: Any process that results in a change in state or activity of a cell (in terms of movement, secretion, enzyme production, gene expression, etc.) as a result of a hydrogen peroxide (H2O2) stimulus.
Identifier: GO:0070301
Parent terms: is a cellular response to reactive oxygen species; is a response to hydrogen peroxide
Child terms with annotated genes: cellular detoxification of hydrogen peroxide (2)
Aspect: biological process
Evidence codes: IBA biological aspect of ancestor; IDA direct assay; IEA electronic annotation; IMP mutant phenotype; ISO sequence orthology; ISS sequence or structural similarity

Genes annotated directly (22):
- Ppif (peptidylprolyl isomerase F (cyclophilin F)): involved in, IMP PMID:15800626; IMP PMID:15800627; IMP PMID:16103352; IMP PMID:22726440; 3 more
- Trpm2 (transient receptor potential cation channel, subfamily M, member 2): involved in, ISS; ISO; IEA
- Edn1 (endothelin 1): involved in, IEA; ISO PMID:30990108
- Kdm6b (KDM1 lysine (K)-specific demethylase 6B): acts upstream of or within, IDA PMID:20808772
- Ripk3 (receptor-interacting serine-threonine kinase 3): involved in, IMP (occurs in cardiac muscle cell; part of cellular response to hydrogen peroxide) PMID:27258785
- Src (src proto-oncogene, non-receptor tyrosine kinase): acts upstream of or within, IMP PMID:23651497 | involved in, IEA
- Ezh2 (enhancer of zeste 2 polycomb repressive complex 2 subunit): acts upstream of or within, IDA PMID:20808772
- Oser1 (oxidative stress responsive serine rich 1): involved in, IBA; ISO
- Tnfaip3 (tumor necrosis factor, alpha-induced protein 3): involved in, IMP PMID:23609450
- Pdgfrb (platelet derived growth factor receptor, beta polypeptide): acts upstream of or within, IMP PMID:23651497
- Mapk8 (mitogen-activated protein kinase 8): acts upstream of or within, IDA PMID:20808772
- Pcgf2 (polycomb group ring finger 2): acts upstream of or within, IDA PMID:20808772
- Smpd3 (sphingomyelin phosphodiesterase 3, neutral): acts upstream of or within, IDA PMID:23651497
- Cdkn2a (cyclin dependent kinase inhibitor 2A): acts upstream of or within, IDA PMID:20808772
- Ednra (endothelin receptor type A): involved in, ISO PMID:30990108
- Zfp277 (zinc finger protein 277): acts upstream of or within, IMP PMID:20808772
- Trpa1 (transient receptor potential cation channel, subfamily A, member 1): involved in, IEA; ISO PMID:30990108
- Sphk1 (sphingosine kinase 1): acts upstream of or within, IDA PMID:23651497
- Ripk1 (receptor (TNFRSF)-interacting serine-threonine kinase 1): involved in, IMP (occurs in cardiac muscle cell; part of cellular response to hydrogen peroxide) PMID:27258785
- Ankzf1 (ankyrin repeat and zinc finger domain containing 1): involved in, ISS; ISO
- Cyp1b1 (cytochrome P450, family 1, subfamily b, polypeptide 1): involved in, IMP PMID:23979599
- Zfp580 (zinc finger protein 580): involved in, ISS; ISO

Genes annotated directly: involved in, ISO; IEA (6):
Bnip3, Cfl1, Fyn, Lcn2, Ppp5c, Top2b

Genes annotated directly: involved in, ISO (14):
Hdac2, Capn1, Axl, Apex1, Il6, Ngb, Nqo1, Trpc6, Stat6, Anxa1, Hsf1, Rnf146, Sirpa, Cpe

Genes annotated directly: involved in, IEA (19):
- Becn1 (beclin 1, autophagy related)
- Cbx8 (chromobox 8)
- Cdk1 (cyclin dependent kinase 1)
- Cst3 (cystatin C)
- Ern1 (endoplasmic reticulum to nucleus signalling 1)
- Foxo1 (forkhead box O1)
- Hsp90aa1 (heat shock protein 90, alpha (cytosolic), class A member 1)
- Hspa8 (heat shock protein family A (Hsp70) member 8)
- Il18rap (interleukin 18 receptor accessory protein)
- Klf2 (Kruppel-like transcription factor 2 (lung))
- Klf4 (Kruppel-like transcription factor 4 (gut))
- Mdm2 (MDM2 proto-oncogene)
- Myb (Myb proto-oncogene, transcription factor)
- Nppa (natriuretic peptide type A)
- Pcna (proliferating cell nuclear antigen)
- Pdgfd (platelet-derived growth factor, D polypeptide)
- Prkaa1 (protein kinase, AMP-activated, alpha 1 catalytic subunit)
- Rbfox2 (RNA binding protein, fox-1 homolog (C. elegans) 2)
- Sirt6 (sirtuin 6)

Genes annotated directly: involved in, ISS; IEA; ISO (6):
- Aqp1 (aquaporin 1)
- Ect2 (epithelial cell transforming 2)
- Net1 (neuroepithelial cell transforming gene 1)
- Rela (Rela proto-oncogene, NFKB subunit)
- Rhob (ras homolog family member B)
- Setx (senataxin)

Genes annotated directly: involved in, IEA; ISO (14):
Ppef2, Hdac6, Plekha1, Sirt1, Rps3, Mapk13, Mapk7, Fxn, Nfe2l2, Fabp1, Abl1, Park7, Map3k5, Prkcd

Further genes annotated to more specific terms (2):
- Cat (catalase)
- Txn1 (thioredoxin 1)
